GO term: acyl-CoA hydrolase activity
Species: Macaca mulatta
Database: Gene Ontology annotations
Description: Catalysis of the reaction: an acyl-CoA + H2O = a carboxylate + CoA + H+.
Identifier: GO:0016289
Parent terms: is a thiolester hydrolase activity; is a deacylase activity
Child terms with annotated genes: acetyl-CoA hydrolase activity (2); succinyl-CoA hydrolase activity (1); choloyl-CoA hydrolase activity (1); acetoacetyl-CoA hydrolase activity (1); fatty acyl-CoA hydrolase activity (22); hydroxymethylglutaryl-CoA hydrolase activity (1)
Aspect: molecular function
Evidence codes: IEA electronic annotation

Genes annotated directly (1):
- CLYBL (citramalyl-CoA lyase): enables, IEA

Further genes annotated to more specific terms (23):
- CLN5 (CLN5 lysosomal BMP synthase)
- ACOT8 (acyl-CoA thioesterase 8)
- ACOT7 (acyl-CoA thioesterase 7)
- THEM4 (thioesterase superfamily member 4)
- ABCD1 (ATP binding cassette subfamily D member 1)
- BAAT (bile acid-CoA:amino acid N-acyltransferase)
- ACOT13 (acyl-CoA thioesterase 13)
- DESI1 (desumoylating isopeptidase 1)
- ACOT6 (acyl-CoA thioesterase 6)
- ABCD2 (ATP binding cassette subfamily D member 2)
- PLA2G6 (phospholipase A2 group VI)
- ACOT2 (acyl-CoA thioesterase 2)
- EGFL8 (EGF like domain multiple 8)
- ACSBG2 (acyl-CoA synthetase bubblegum family member 2)
- ACAA2 (acetyl-CoA acyltransferase 2)
- DESI2 (desumoylating isopeptidase 2)
- ACOT12 (acyl-CoA thioesterase 12)
- HADHA (hydroxyacyl-CoA dehydrogenase trifunctional multienzyme complex subunit alpha)
- ACOT11 (acyl-CoA thioesterase 11)
- MBLAC2 (metallo-beta-lactamase domain containing 2)
- HIBCH (3-hydroxyisobutyryl-CoA hydrolase)
- ACOT9 (acyl-CoA thioesterase 9)
- ABCD3 (ATP binding cassette subfamily D member 3)
